GO term: regulation of action potential firing rate
Species: Sus scrofa
Database: Gene Ontology annotations
Description: Any process that regulates the frequency of action potentials in a spike train.
Identifier: GO:0099605
Parent terms: is a regulation of action potential
Aspect: biological process
Evidence codes: IEA electronic annotation

Genes annotated directly (2):
- KCNK3 (potassium two pore domain channel subfamily K member 3): involved in, IEA
- KCNK9 (potassium two pore domain channel subfamily K member 9): involved in, IEA
